Organism: Mus musculus
Source: Alliance of Genome Resources disease annotations
Evidence codes: IEA electronic annotation

Associated genes (1):
- Tmem63a (transmembrane protein 63a): implicated via orthology, IEA based on TMEM63A (Hsa), tmem63a (Dre)

Disease: hypomyelinating leukodystrophy 19
A hypomyelinating leukodystrophy characterized by onset of transient neurologic abnormalities in early infancy with resolution within the first or second decades that has material basis in heterozygous mutation in the TMEM63A gene on chromosome 1q42.
Identifier: DOID:0070400
Synonyms: HLD19; hypomyelinating leukodystrophy 19, transient infantile; TMEM63A-RELATED CONDITION
Parent terms: is a autosomal dominant disease; is a hypomyelinating leukodystrophy
